bipolar cellular bud site selection
Candida albicans SC5314, Gene Ontology annotations

The process of defining subsequent sites of bud emergence such that budding takes place at alternating poles of a budding cell.

Identifier: GO:0007121
Synonyms: bipolar bud site selection
Parent terms: is a cellular bud site selection; is a cell budding
Aspect: biological process
Evidence codes: IBA biological aspect of ancestor; IMP mutant phenotype

Genes annotated directly (4):
- CRZ1 (DNA-binding transcription factor): acts upstream of or within, IMP PMID:16468987
- MYO5 (myosin 5): acts upstream of or within, IMP PMID:12455956
- BUD5 (Ras family guanine nucleotide exchange factor): involved in, IBA
- SPA2 (Spa2p): involved in, IBA
